# U2AF complex

Organism: Saccharomyces cerevisiae S288C
Source: Gene Ontology annotations
Aspect: cellular component
Evidence codes: IBA biological aspect of ancestor

A heterodimeric protein complex consisting of conserved large and small U2AF subunits that contributes to spliceosomal RNA splicing by binding to consensus sequences at the 3' splice site. U2AF is required to stabilize the association of the U2 snRNP with the branch point.

Genes annotated directly (1):
- MUD2 (Mud2p): part of, IBA

Identifier: GO:0089701
Synonyms: U2 accessory factor; U2AF
Parent terms: is a nuclear protein-containing complex
